Organism: Gallus gallus
Source: Gene Ontology annotations
Aspect: biological process
Evidence codes: IBA biological aspect of ancestor; IDA direct assay; IEA electronic annotation; ISS sequence or structural similarity

Genes annotated directly (9):
- ARC (activity regulated cytoskeleton associated protein): involved in, ISS
- ATL2 (atlastin GTPase 2): involved in, IBA
- BLM (Bloom syndrome RecQ like helicase): involved in, IDA PMID:28228481; IEA
- BVES (blood vessel epicardial substance): involved in, IDA PMID:12815060
- CRYAA (crystallin alpha A): involved in, ISS PMID:15135047
- JMJD6 (arginine demethylase and lysine hydroxylase): involved in, IEA; ISS
- LETM1 (leucine zipper and EF-hand containing transmembrane protein 1): involved in, IEA; ISS
- SPAST (spastin): involved in, ISS; IEA
- TGM2 (transglutaminase 2): involved in, ISS

Genes annotated directly: involved in, IEA (69):
- A0A8V0X0Z1
- A0A8V0X186
- A0A8V0ZG70
- A0A8V1A1M7
- AQP11 (aquaporin 11)
- BASP1 (brain abundant membrane attached signal protein 1)
- CALHM1 (calcium homeostasis modulator 1)
- CARD11 (caspase recruitment domain family member 11)
- CARD9 (caspase recruitment domain family member 9)
- CEP57 (centrosomal protein 57)
- CHMP2A (charged multivesicular body protein 2A)
- DNM1 (dynamin 1)
- ECT2 (epithelial cell transforming 2)
- EHD3 (EH domain containing 3)
- EHD4 (EH domain containing 4)
- GLRA3 (glycine receptor alpha 3)
- IKZF4 (IKAROS family zinc finger 4)
- KCNA1 (potassium voltage-gated channel subfamily A member 1)
- KCNA10 (potassium voltage-gated channel subfamily A member 10)
- KCNA2 (potassium voltage-gated channel subfamily A member 2)
- KCNA3 (potassium voltage-gated channel subfamily A member 3)
- KCNA4 (potassium voltage-gated channel subfamily A member 4)
- KCNA6 (potassium voltage-gated channel subfamily A member 6)
- KCNB1 (potassium voltage-gated channel subfamily B member 1)
- KCNB2 (potassium voltage-gated channel subfamily B member 2)
- KCNC1 (potassium voltage-gated channel subfamily C member 1)
- KCNC2 (potassium voltage-gated channel subfamily C member 2)
- KCNC4 (potassium voltage-gated channel, Shaw-related subfamily, member 4)
- KCND2 (potassium voltage-gated channel subfamily D member 2)
- KCND3 (potassium voltage-gated channel subfamily D member 3)
- KCNF1 (potassium voltage-gated channel modifier subfamily F member 1)
- KCNG1 (potassium voltage-gated channel modifier subfamily G member 1)
- KCNG2 (potassium voltage-gated channel modifier subfamily G member 2)
- KCNG3 (potassium voltage-gated channel modifier subfamily G member 3)
- KCNG4 (potassium voltage-gated channel modifier subfamily G member 4)
- KCNS1 (potassium voltage-gated channel modifier subfamily S member 1)
- KCNS2 (potassium voltage-gated channel modifier subfamily S member 2)
- KCNS3 (potassium voltage-gated channel modifier subfamily S member 3)
- KCNV1 (potassium voltage-gated channel modifier subfamily V member 1)
- KCNV2 (potassium voltage-gated channel modifier subfamily V member 2)
- KCTD1 (potassium channel tetramerization domain containing 1)
- KCTD10 (potassium channel tetramerization domain containing 10)
- KCTD12B (potassium channel tetramerization domain containing 12B)
- KCTD14 (potassium channel tetramerization domain containing 14)
- KCTD15 (potassium channel tetramerization domain containing 15)
- KCTD16 (potassium channel tetramerization domain containing 16)
- KCTD17 (potassium channel tetramerization domain containing 17)
- KCTD18 (potassium channel tetramerization domain containing 18)
- KCTD2 (potassium channel tetramerization domain containing 2)
- KCTD21 (potassium channel tetramerization domain containing 21)
- KCTD4 (potassium channel tetramerization domain containing 4)
- KCTD5 (potassium channel tetramerization domain containing 5)
- KCTD7 (potassium channel tetramerization domain containing 7)
- KCTD8 (potassium channel tetramerization domain containing 8)
- KCTD9 (potassium channel tetramerization domain containing 9)
- LOC107055327 (potassium voltage-gated channel subfamily V member 2-like)
- MOSPD2 (motile sperm domain containing 2)
- NINJ1 (ninjurin 1)
- PNPT1 (polyribonucleotide nucleotidyltransferase 1)
- POLQ (DNA polymerase theta)
- PPP1R36 (protein phosphatase 1 regulatory subunit 36)
- PRNP (prion protein)
- PXDN (peroxidasin)
- SHKBP1 (SH3KBP1 binding protein 1)
- TMEM120A (transmembrane protein 120A)
- TNFAIP1 (TNF alpha induced protein 1)
- TP53BP1 (tumor protein p53 binding protein 1)
- UPB1 (beta-ureidopropionase 1)
- VSTM5 (V-set and transmembrane domain containing 5)

Further genes annotated to more specific terms (48):
AQP4 SOD2 TRPA1 ALDH1A2 RHO ITPR3 B2M KCNJ2 OSBPL2 ALDH9A1 GNMT MIF CRTC1 PKD2L1 MCOLN1 SYCP1 GLS2 HCN1 P2RX7 STEAP4 AQP10 SCARA5 ALDH1A3 OPN1LW KCNJ12
CTH SHMT1 APIP SAMHD1 USP16 TK1 A0A8V0XPS2 EVL ME1 ACACB KCNT1 MAT1A AQP5 HSF3 MLKL CDADC1 THG1L A0A8V0YTP2 AQP2 ITPR1 APPL2 TRPM2 SLC1A2

GO term: protein homooligomerization
The process of creating protein oligomers, compounds composed of a small number, usually between three and ten, of identical component monomers. Oligomers may be formed by the polymerization of a number of monomers or the depolymerization of a large protein polymer.
Identifier: GO:0051260
Synonyms: protein homooligomer assembly; protein homooligomer biosynthesis; protein homooligomer biosynthetic process; protein homooligomer formation
Parent terms: is a protein complex oligomerization
Child terms with annotated genes: protein homotetramerization (39); protein homotrimerization (13)
